Organism: Homo sapiens
Source: Orphanet rare diseases and associated genes

Associated genes (1):
- MYO9A (myosin IXA): disease-causing germline mutation(s), PMID:27259756

Disease: Congenital myasthenic syndrome due to defective axonal transport
Identifier: ORPHA:716889
Parent terms: is a Presynaptic congenital myasthenic syndrome
